Set: somatic mutation
Species: Homo sapiens
Database: Harmonizome dataset HPO Gene-Disease Associations
Link: http://compbio.charite.de/hpoweb/showterm?id=HP:0001428
Set type: phenotype
Association: gene-phenotype associations by mapping disease genes to disease phenotypes
Measurement: association by data aggregation

Genes (65):
ADA, AIP, APC, ARHGAP26, ASCC1, ASPSCR1, ASXL1, AXIN1, BCL2, BCR, BRCA2, CALR, CASP10, CASP8, CDC73, CREB1, CTHRC1, CTNNB1, DDIT3, ERBB2, EWSR1, FGFR2, GNAS, GPC3, H19,
HDAC4, HMGA2, HRAS, IGF2R, IRF1, IRF4, ITS, JAK2, KLF6, KRAS, MET, MPL, MSR1, MUTYH, NF1, NF2, NR4A3, PDGFRA, PDGFRL, PIGA, PIGT, PIK3CA, PRKCA, PTPN11, RARA,
RB1, RPS14, SF3B1, SH2B3, SLC35A2, SSTR5, SSX1, SSX2, TAF15, TET2, TFE3, TFG, THPO, TP53, WT1
